respiratory burst
Homo sapiens, Harmonizome dataset GO Biological Process Annotations 2015

A phase of elevated metabolic activity, during which oxygen consumption increases; this leads to the production, by an NADH dependent system, of hydrogen peroxide (H2O2), superoxide anions and hydroxyl radicals. (Gene Ontology, GO_0045730)

Link: http://amigo.geneontology.org/amigo/term/GO:0045730
Set type: biological process

Genes (14):
CD24 SLC11A1 NCF1 PIK3CD CD52 PGAM1 CD55 NCF2 CYBA CYBB NOX1 MPO PIK3CG HCK
